Set: regulation of dendrite morphogenesis (GO:0048814)
Species: Caenorhabditis elegans
Database: WormEnrichr library GO Biological Process 2018
Set type: genes annotated to a Gene Ontology biological process

Genes (12):
- dma-1 (LRRCT domain-containing protein)
- dnc-1 (Dynactin subunit 1;Dynein associated protein domain-containing protein)
- grdn-1 (Girdin homolog)
- kpc-1 (Furin-like protease kpc-1)
- bicd-1 (Protein bicaudal D homolog)
- sax-7 (Fibronectin type-III domain-containing protein;Neuroglian)
- dhc-1 (Dynein heavy chain, cytoplasmic)
- mnr-1 (Menorin)
- Y92H12A.2 (E3 ubiquitin-protein ligase;HECT-type E3 ubiquitin transferase)
- hecw-1 (E3 ubiquitin-protein ligase hecw-1)
- dli-1 (Dynein light intermediate chain)
- unc-116 (Kinesin heavy chain)
